Organism: Mus musculus
Source: miEAA, TransmiR Transcription factors precursor

microRNAs (97):
mmu-mir-6951, mmu-mir-6374, mmu-mir-1291, mmu-mir-9-2, mmu-mir-1947, mmu-mir-12192, mmu-mir-1192, mmu-mir-5131, mmu-mir-6964, mmu-mir-326, mmu-mir-7671, mmu-mir-6997, mmu-mir-5130, mmu-mir-92a-1, mmu-mir-6933, mmu-mir-5620, mmu-mir-5123, mmu-mir-7012, mmu-mir-6930, mmu-mir-1892, mmu-mir-3092, mmu-mir-721, mmu-mir-15a, mmu-mir-20a, mmu-mir-7212,
mmu-mir-9-1, mmu-mir-7063, mmu-mir-6994, mmu-mir-5709, mmu-mir-18a, mmu-mir-17, mmu-mir-7657, mmu-mir-1966, mmu-mir-497b, mmu-mir-6973b, mmu-mir-101c, mmu-mir-1843a, mmu-mir-687, mmu-mir-6538, mmu-mir-762, mmu-mir-6908, mmu-mir-877, mmu-mir-8120, mmu-mir-219a-1, mmu-mir-6996, mmu-mir-1970c, mmu-mir-6391, mmu-mir-6979, mmu-mir-3084-2, mmu-mir-6927,
mmu-mir-7022, mmu-mir-1931, mmu-mir-32, mmu-mir-7042, mmu-mir-7077, mmu-mir-7675, mmu-mir-6896, mmu-mir-6901, mmu-mir-6926, mmu-mir-1191b, mmu-let-7i, mmu-mir-6939, mmu-mir-6976, mmu-mir-340, mmu-mir-491, mmu-mir-30d, mmu-mir-8108, mmu-mir-763, mmu-mir-6920, mmu-mir-1946b, mmu-mir-7031, mmu-mir-6546, mmu-mir-101a, mmu-mir-19b-1, mmu-mir-7078,
mmu-mir-151, mmu-mir-5618, mmu-mir-3058, mmu-mir-6999, mmu-mir-7041, mmu-mir-19a, mmu-mir-664, mmu-mir-7654, mmu-mir-3076, mmu-mir-8104, mmu-mir-16-1, mmu-mir-26b, mmu-mir-33, mmu-mir-7677, mmu-mir-6919, mmu-mir-331, mmu-mir-7061, mmu-mir-8093, mmu-mir-5619, mmu-mir-6995, mmu-mir-107, mmu-mir-1948

microRNA set: Hes1
